Gene list: PMC8096899-Table 2.XLS-down Test Vs Ctrl-Unnamed 5
Species: Homo sapiens
Database: Enrichr library Rummagene signatures
Study: PMC8096899
Set type: gene sets mined from supplementary tables of open-access papers
Resource: https://rummagene.com/

Labelled down (284):
ZNF395, ARID5A, ZCWPW1, COL8A1, KCTD11, AOX1, MAFF, PLEKHB1, PPM1L, LARGE2, HID1, ANG, SERPINE1, DONSON, SCNN1G, CACNG7, GPT2, ZNF25, GPR83, C1QL3, GLS2, MT1X, TUBAL3, KRT6C, TSC22D3,
PROCA1, SYNE3, PDE4DIP, TDRD5, COL17A1, CDON, MST1, GNA15, ERO1A, MYRFL, DZANK1, LST1, RAB4B, OPA1, SLC22A17, FHL1, SLC29A4, P4HA1, CCDC28A, DNAH14, AK4, KLHL3, TNS4, SESN2, ARHGAP8,
HK2, P4HA2, ESRP1, MT2A, CCDC74A, SPINT1, SPESP1, OSCP1, MTMR11, MAPK7, TMPRSS4, PKP1, CRYL1, CCL26, GPI, KRT6B, DRD3, ARG2, APBB1, TMEM119, LRFN3, SYT10, DDX54, TUBE1, PADI2,
CEND1, CKMT1A, AK4P3, PDK1, TPSG1, JUND, PNLDC1, CEP120, DOCK6, KIF26A, ZKSCAN2, HOXC12, GREM1, DHRS4L2, CCL15, WSB1, FAM13A, PYHIN1, CHMP4C, WDR33, CSPG5, FGF11, ZBTB16, SLC2A14, SLC2A3,
PIANP, TSHZ1, S100PBP, EFNB3, UPK1A, VLDLR, CCDC74B, CDT1, FAM3A, ERN1, FLI1, KDM3A, MRC2, RSAD2, DHRS4, ADD3, MDK, ENO2, CDKN2A, CXCR4, DGKB, AARS1, SNAPC3, SCIMP, ATG16L2,
KLF7, NGDN, RAET1L, S100A8, PLCD1, MTMR9, RHCE, CKMT2, TFPI2, CHGB, NCAM1, RHD, BBC3, CDH1, H2AC8, PLIN2, DDIT4, MDM2, TERT, ALDH6A1, HACD4, ATP1A3, SACK1B, PIM3, FCRL5,
ANGPTL4, NGEF, HSF2BP, CCDC185, SLC2A1, SRPX, HERPUD1, RTL5, SYT11, ATP6V0A4, GPR87, NT5M, RBM12, MCC, MTURN, GRB7, AMT, DLL1, ITSN1, TNIK, RNF157, RYR1, ADAM15, FYB1, KDM4B,
CLIC6, NUDT8, MAOA, SFI1, MOG, GPR162, SALL4, IGFBP1, EPHA1, CCL23, PGM2L1, OPRL1, ROBO3, DHRS4L1, RAB39B, IP6K2, CREB3L4, ATG10, RAD51B, ANKRD9, POT1, ART4, TMEM8B, ERRFI1, CKMT1B,
APOB, GADD45A, DDIT3, CAPS2, KRTAP12-3, CDH3, MNDA, GKN1, EFEMP2, DRAM2, MAP4K1, PCSK4, CEP68, BLTP1, TMC4, FBXO16, TMEM86A, SIDT2, H2AC4, CCNA1, DPYD, MST1L, ZSCAN18, LIG1, IGFBP3,
SETD4, OGFOD2, CA9, NXPH4, IRF6, RAB6B, HES7, GPR155, PPP1R15A, DYNC2H1, ADPRM, DCAF10, DUSP6, DPYSL4, SAPCD1, IRX3, PLOD2, UBL7, ADM, LRRC23, NAXE, VEGFA, KIAA0408, KRTAP12-2, IL5,
RAET1G, HPS4, GIPR, RNASE11, LAT, ATP6V1E2, PCOLCE2, PFKL, YBX2, SOX15, SCNN1B, GPR150, LIAS, MYLIP, PPP1R27, CACNG6, FCRL3, NEBL, CCL20, EBAG9, AKNA, ALDOC, RAET1E, GDF15, KRT6A,
LAMA3, PERM1, EVL, LAMP3, HINT2, IDH2, IQCH, LAD1, ANKRD31
